Organism: Homo sapiens
Source: Harmonizome dataset GO Biological Process Annotations 2023
Set type: biological process
Association: gene-biological process associations from curated gene annotations
Measurement: association by literature curation

Genes (10):
- BARD1 (BRCA1 associated RING domain 1)
- BRCA1 (BRCA1 DNA repair associated)
- PRKN (parkin RBR E3 ubiquitin protein ligase)
- RNF25 (ring finger protein 25)
- RNF4 (ring finger protein 4)
- RNF6 (ring finger protein 6)
- TRIM21 (tripartite motif containing 21)
- UBE2D4 (ubiquitin conjugating enzyme E2 D4)
- UBE2S (ubiquitin conjugating enzyme E2 S)
- UBE2T (ubiquitin conjugating enzyme E2 T)

Set: protein K6-linked ubiquitination
A protein ubiquitination process in which a polymer of ubiquitin, formed by linkages between lysine residues at position 6 of the ubiquitin monomers, is added to a protein. K6-linked ubiquitination is involved in DNA repair. (Gene Ontology, GO_0085020)
Link: http://amigo.geneontology.org/amigo/term/GO_0085020
